Organism: Candida tropicalis MYA-3404
Source: Gene Ontology annotations
Aspect: biological process
Evidence codes: IEA electronic annotation

Genes annotated directly (1):
- APS3 (Aps3p): acts upstream of or within, IEA

GO term: Golgi to vacuole transport
The directed movement of substances from the Golgi to the vacuole.
Identifier: GO:0006896
Synonyms: Golgi to vacuole vesicle-mediated transport
Parent terms: is a post-Golgi vesicle-mediated transport; is a vacuolar transport
